GO term: 4-hydroxy-tetrahydrodipicolinate reductase activity
Species: Arabidopsis thaliana
Database: Gene Ontology annotations
Description: Catalysis of the reaction: (S)-2,3,4,5-tetrahydropyridine-2,6-dicarboxylate + NAD(P)+ + H2O = (2S,4S)-4-hydroxy-2,3,4,5-tetrahydrodipicolinate + NAD(P)H + H+.
Identifier: GO:0008839
Synonyms: dihydrodipicolinate reductase activity
Parent terms: is a oxidoreductase activity, acting on CH or CH2 groups, NAD or NADP as acceptor
Aspect: molecular function
Evidence codes: IBA biological aspect of ancestor; IDA direct assay; IEA electronic annotation

Genes annotated directly (3):
- AT3G59890 (Dihydrodipicolinate reductase, bacterial/plant): enables, IEA; IBA
- AT2G44040 (Dihydrodipicolinate reductase, bacterial/plant): enables, IDA PMID:22792278; IEA; IBA
- CRR1 (Dihydrodipicolinate reductase, bacterial/plant): enables, IEA
